Organism: Homo sapiens
Source: Human Phenotype Ontology gene annotations

Genes with this phenotype in their diseases (2):
- PDE11A (phosphodiesterase 11A): Carney complex (ORPHA:1359, occasional)
- PRKAR1A (protein kinase cAMP-dependent type I regulatory subunit alpha): Carney complex (ORPHA:1359, occasional)

Phenotype: Paranasal sinus neoplasm
A tumor that originates in the paranasal sinus.
Identifier: HP:0030072
Synonyms: Neoplasm of the paranasal sinuses
Parent terms: is a Abnormal paranasal sinus morphology; is a Neoplasm of the nose
